Organism: Mus musculus
Source: miEAA, miRBase Seed family mature

microRNAs (1):
mmu-miR-6336

microRNA set: CUCGGAU
